# 18288381-Table4

Organism: Homo sapiens
Source: Harmonizome dataset GeneSigDB Published Gene Signatures
Set type: PubMedID
Association: gene-PubMedID associations by PubMedID of publication reporting gene signature
Measurement: association by data aggregation

Genes (53):
- HEY2 (hes related family bHLH transcription factor with YRPW motif 2)
- TTK (TTK protein kinase)
- RFC3 (replication factor C subunit 3)
- CCNE2 (cyclin E2)
- CENPA (centromere protein A)
- SH3YL1 (SH3 and SYLF domain containing 1)
- MAD2L1 (mitotic arrest deficient 2 like 1)
- FBLN1 (fibulin 1)
- ANK3 (ankyrin 3)
- ID1 (inhibitor of DNA binding 1)
- ANLN (anillin, actin binding protein)
- ADK (adenosine kinase)
- NASP (nuclear autoantigenic sperm protein)
- RACGAP1 (Rac GTPase activating protein 1)
- BIRC5 (baculoviral IAP repeat containing 5)
- DDR1 (discoidin domain receptor tyrosine kinase 1)
- PMAIP1 (phorbol-12-myristate-13-acetate-induced protein 1)
- CKAP2 (cytoskeleton associated protein 2)
- SLC1A1 (solute carrier family 1 member 1)
- GPM6B (glycoprotein M6B)
- PTTG1 (PTTG1 regulator of sister chromatid separation, securin)
- CDC20 (cell division cycle 20)
- GJA4 (gap junction protein alpha 4)
- PRC1 (protein regulator of cytokinesis 1)
- APOBEC3B (apolipoprotein B mRNA editing enzyme catalytic subunit 3B)
- PGRMC1 (progesterone receptor membrane component 1)
- FBXO5 (F-box protein 5)
- H2AX (H2A.X variant histone)
- MEST (mesoderm specific transcript)
- KPNA2 (karyopherin subunit alpha 2)
- NREP (neuronal regeneration related protein)
- GCSH (glycine cleavage system protein H)
- LSM4 (LSM4 homolog, U6 small nuclear RNA and mRNA degradation associated)
- PAICS (phosphoribosylaminoimidazole carboxylase and phosphoribosylaminoimidazolesuccinocarboxamide synthase)
- PAIP1 (poly(A) binding protein interacting protein 1)
- BUB1B (BUB1 mitotic checkpoint serine/threonine kinase B)
- DSP (desmoplakin)
- TNC (tenascin C)
- C1QBP (complement C1q binding protein)
- OLFM1 (olfactomedin 1)
- GGH (gamma-glutamyl hydrolase)
- TFPI2 (tissue factor pathway inhibitor 2)
- TIMM17A (translocase of inner mitochondrial membrane 17A)
- PLPP1 (phospholipid phosphatase 1)
- PCNA (proliferating cell nuclear antigen)
- MYO6 (myosin VI)
- ADAMTS9 (ADAM metallopeptidase with thrombospondin type 1 motif 9)
- EZH2 (enhancer of zeste 2 polycomb repressive complex 2 subunit)
- TST (thiosulfate sulfurtransferase)
- MDK (midkine)
- TUBG1 (tubulin gamma 1)
- CCNB2 (cyclin B2)
- H2BC9 (H2B clustered histone 9)

Study: PMID:18288381
Link: http://genesigdb.org/genesigdb/signaturedetail.jsp?signatureId=18288381-Table4
